Organism: Mus musculus
Source: Gene Ontology annotations
Aspect: biological process
Evidence codes: IEA electronic annotation; ISO sequence orthology

Genes annotated directly (1):
- Cyp1a1 (cytochrome P450, family 1, subfamily a, polypeptide 1): involved in, ISO; IEA

GO term: insecticide metabolic process
The chemical reactions and pathways involving insecticides, chemicals used to kill insects.
Identifier: GO:0017143
Synonyms: insecticide metabolism
Parent terms: is a xenobiotic metabolic process; is a toxin metabolic process; part of response to insecticide
